microRNA set: 14-3-3 protein binding (GO:0071889)
Species: Homo sapiens
Database: miEAA, GO Annotations indirect mature

microRNAs (774):
hsa-miR-6165, hsa-miR-21-5p, hsa-miR-3648, hsa-miR-1199-3p, hsa-miR-378d, hsa-miR-23b-3p, hsa-miR-4524b-5p, hsa-miR-5681a, hsa-miR-362-3p, hsa-miR-193b-3p, hsa-miR-548z, hsa-miR-605-5p, hsa-miR-3692-3p, hsa-miR-6830-5p, hsa-miR-16-5p, hsa-miR-183-5p, hsa-miR-4700-3p, hsa-miR-503-5p, hsa-miR-496, hsa-miR-32-5p, hsa-miR-7157-3p, hsa-miR-98-5p, hsa-miR-4670-3p, hsa-miR-6838-5p, hsa-miR-936,
hsa-miR-92a-1-5p, hsa-miR-425-3p, hsa-miR-92b-3p, hsa-miR-1179, hsa-miR-4696, hsa-miR-4505, hsa-miR-3681-3p, hsa-miR-708-5p, hsa-miR-3667-3p, hsa-miR-8079, hsa-miR-608, hsa-miR-429, hsa-miR-940, hsa-miR-218-5p, hsa-miR-548am-3p, hsa-miR-130b-3p, hsa-miR-4270, hsa-miR-3657, hsa-miR-5706, hsa-miR-1914-3p, hsa-miR-494-3p, hsa-miR-4694-3p, hsa-miR-30b-3p, hsa-miR-106b-5p, hsa-miR-4486,
hsa-miR-5196-3p, hsa-miR-17-5p, hsa-miR-6842-5p, hsa-miR-25-5p, hsa-miR-4709-3p, hsa-miR-526b-3p, hsa-miR-378i, hsa-miR-4488, hsa-miR-495-5p, hsa-miR-324-3p, hsa-miR-1255b-2-3p, hsa-miR-27a-3p, hsa-miR-4697-5p, hsa-miR-3129-5p, hsa-miR-6773-5p, hsa-miR-5186, hsa-miR-5587-3p, hsa-miR-6745, hsa-miR-4665-5p, hsa-miR-532-5p, hsa-miR-6516-5p, hsa-miR-548t-3p, hsa-miR-30d-5p, hsa-miR-4638-5p, hsa-miR-374c-5p,
hsa-miR-663b, hsa-miR-1307-3p, hsa-miR-548e-3p, hsa-miR-516b-5p, hsa-miR-4728-5p, hsa-miR-34a-5p, hsa-miR-4253, hsa-miR-656-3p, hsa-miR-4725-3p, hsa-miR-548ae-3p, hsa-miR-3184-5p, hsa-miR-185-3p, hsa-miR-186-3p, hsa-miR-137-3p, hsa-miR-4632-3p, hsa-miR-200a-3p, hsa-miR-3689b-3p, hsa-miR-548h-5p, hsa-miR-8054, hsa-miR-3196, hsa-miR-3157-5p, hsa-miR-4675, hsa-miR-1915-3p, hsa-miR-6870-5p, hsa-miR-1183,
hsa-miR-6847-5p, hsa-miR-329-3p, hsa-miR-1229-5p, hsa-miR-124-3p, hsa-miR-5010-5p, hsa-miR-149-5p, hsa-miR-203a-3p, hsa-miR-6506-5p, hsa-miR-6791-3p, hsa-miR-764, hsa-miR-1252-5p, hsa-miR-1277-5p, hsa-miR-548ab, hsa-miR-4525, hsa-miR-570-3p, hsa-miR-133b, hsa-miR-6737-3p, hsa-miR-125b-1-3p, hsa-miR-5196-5p, hsa-miR-877-3p, hsa-miR-4262, hsa-miR-3910, hsa-miR-1910-5p, hsa-miR-6882-5p, hsa-miR-6077,
hsa-miR-4533, hsa-miR-6127, hsa-miR-548am-5p, hsa-miR-937-5p, hsa-miR-3688-3p, hsa-miR-605-3p, hsa-miR-20a-5p, hsa-miR-4498, hsa-miR-6130, hsa-miR-3187-5p, hsa-miR-518c-3p, hsa-miR-367-3p, hsa-miR-4511, hsa-miR-4741, hsa-miR-4739, hsa-miR-548a-3p, hsa-miR-504-5p, hsa-miR-199b-3p, hsa-miR-4775, hsa-miR-518e-5p, hsa-miR-302a-5p, hsa-miR-6785-5p, hsa-miR-548as-3p, hsa-miR-198, hsa-miR-223-3p,
hsa-miR-6754-5p, hsa-miR-6741-5p, hsa-miR-2115-3p, hsa-miR-6756-5p, hsa-miR-3665, hsa-miR-6803-5p, hsa-miR-522-5p, hsa-miR-6793-5p, hsa-miR-6507-5p, hsa-miR-520g-3p, hsa-miR-7852-3p, hsa-miR-6780a-3p, hsa-miR-148b-3p, hsa-miR-5693, hsa-miR-3180, hsa-miR-8062, hsa-miR-3152-5p, hsa-miR-372-3p, hsa-miR-4516, hsa-miR-301b-3p, hsa-miR-3666, hsa-miR-3689a-3p, hsa-miR-4465, hsa-miR-513a-3p, hsa-miR-5589-3p,
hsa-miR-3686, hsa-miR-300, hsa-miR-586, hsa-miR-382-5p, hsa-miR-4742-3p, hsa-miR-149-3p, hsa-miR-363-3p, hsa-miR-600, hsa-miR-513a-5p, hsa-miR-6764-5p, hsa-miR-1224-3p, hsa-miR-195-5p, hsa-miR-6779-5p, hsa-miR-340-5p, hsa-miR-216a-3p, hsa-miR-4652-5p, hsa-miR-1293, hsa-miR-7843-3p, hsa-miR-10a-5p, hsa-miR-155-5p, hsa-miR-5194, hsa-miR-1237-5p, hsa-miR-7110-5p, hsa-miR-4503, hsa-miR-4726-3p,
hsa-miR-4745-5p, hsa-miR-520e-3p, hsa-miR-3177-3p, hsa-miR-3619-5p, hsa-miR-6126, hsa-miR-511-5p, hsa-miR-6819-3p, hsa-miR-181b-5p, hsa-miR-155-3p, hsa-miR-6766-5p, hsa-miR-214-3p, hsa-miR-5700, hsa-miR-5692a, hsa-miR-378b, hsa-miR-4796-3p, hsa-miR-548j-5p, hsa-miR-6810-5p, hsa-miR-6741-3p, hsa-miR-4689, hsa-miR-6868-3p, hsa-miR-5582-3p, hsa-miR-4667-5p, hsa-miR-4466, hsa-miR-4512, hsa-miR-4674,
hsa-miR-575, hsa-miR-194-3p, hsa-miR-26a-5p, hsa-miR-5702, hsa-miR-3908, hsa-miR-148a-3p, hsa-miR-3074-5p, hsa-miR-1203, hsa-miR-548o-5p, hsa-miR-6836-3p, hsa-miR-3182, hsa-miR-4441, hsa-miR-193b-5p, hsa-miR-335-3p, hsa-miR-410-3p, hsa-miR-18a-3p, hsa-miR-373-3p, hsa-miR-1299, hsa-miR-6893-5p, hsa-miR-4772-3p, hsa-miR-548b-5p, hsa-miR-5189-5p, hsa-miR-24-1-5p, hsa-miR-619-5p, hsa-miR-370-5p,
hsa-miR-491-5p, hsa-miR-4524a-3p, hsa-miR-489-3p, hsa-miR-375-3p, hsa-miR-484, hsa-miR-184, hsa-miR-4651, hsa-miR-1972, hsa-miR-6078, hsa-miR-518d-5p, hsa-miR-4279, hsa-miR-330-5p, hsa-miR-548az-3p, hsa-miR-4524b-3p, hsa-miR-615-3p, hsa-miR-5701, hsa-miR-5193, hsa-miR-196b-5p, hsa-miR-100-5p, hsa-miR-1249-5p, hsa-miR-548c-5p, hsa-miR-520c-5p, hsa-miR-2116-3p, hsa-miR-1264, hsa-miR-4645-3p,
hsa-miR-6880-5p, hsa-miR-144-5p, hsa-miR-1225-3p, hsa-miR-9500, hsa-miR-6133, hsa-miR-454-3p, hsa-miR-4697-3p, hsa-miR-590-3p, hsa-miR-6889-3p, hsa-miR-520h, hsa-miR-6799-5p, hsa-miR-151a-5p, hsa-miR-548at-3p, hsa-miR-105-5p, hsa-miR-5681b, hsa-miR-548au-5p, hsa-miR-6748-5p, hsa-miR-122-5p, hsa-miR-4286, hsa-miR-4757-3p, hsa-miR-1275, hsa-miR-3650, hsa-miR-519d-3p, hsa-miR-5703, hsa-miR-1273h-5p,
hsa-miR-92a-2-5p, hsa-miR-542-3p, hsa-miR-2117, hsa-miR-548w, hsa-miR-301a-3p, hsa-miR-191-5p, hsa-miR-374b-5p, hsa-miR-622, hsa-miR-211-3p, hsa-miR-181c-5p, hsa-miR-548d-5p, hsa-miR-5190, hsa-miR-378a-3p, hsa-miR-93-5p, hsa-miR-3065-5p, hsa-miR-5089-5p, hsa-miR-5009-3p, hsa-miR-3977, hsa-miR-548av-5p, hsa-miR-451b, hsa-miR-5688, hsa-miR-4269, hsa-miR-548h-3p, hsa-miR-1304-3p, hsa-miR-188-5p,
hsa-miR-466, hsa-miR-7108-3p, hsa-miR-3616-3p, hsa-miR-6722-3p, hsa-miR-526b-5p, hsa-miR-519b-5p, hsa-miR-506-3p, hsa-miR-581, hsa-miR-6890-3p, hsa-miR-6873-3p, hsa-miR-514a-3p, hsa-miR-498-5p, hsa-miR-3133, hsa-miR-4761-3p, hsa-miR-6769b-5p, hsa-miR-6751-5p, hsa-miR-660-3p, hsa-miR-302e, hsa-miR-7111-5p, hsa-miR-4777-5p, hsa-miR-4714-3p, hsa-miR-1305, hsa-miR-181d-5p, hsa-miR-6740-3p, hsa-miR-3191-5p,
hsa-miR-92a-3p, hsa-miR-6776-5p, hsa-miR-513c-3p, hsa-miR-4310, hsa-miR-624-3p, hsa-miR-4447, hsa-miR-875-5p, hsa-miR-3144-3p, hsa-miR-28-3p, hsa-miR-4768-5p, hsa-miR-630, hsa-miR-6851-5p, hsa-miR-4314, hsa-miR-1271-5p, hsa-miR-192-3p, hsa-miR-186-5p, hsa-miR-3614-3p, hsa-miR-3192-5p, hsa-miR-129-5p, hsa-miR-518c-5p, hsa-miR-103b, hsa-miR-6820-5p, hsa-let-7a-5p, hsa-miR-520b-3p, hsa-miR-3180-3p,
hsa-miR-1909-3p, hsa-miR-1208, hsa-miR-514b-3p, hsa-miR-221-3p, hsa-miR-6853-3p, hsa-miR-6778-5p, hsa-miR-519c-5p, hsa-miR-6780a-5p, hsa-miR-448, hsa-miR-520a-3p, hsa-miR-365a-3p, hsa-miR-30c-5p, hsa-miR-6805-3p, hsa-miR-26b-3p, hsa-miR-658, hsa-miR-423-3p, hsa-miR-6073, hsa-miR-4650-5p, hsa-miR-24-2-5p, hsa-miR-5197-5p, hsa-miR-663a, hsa-miR-138-5p, hsa-miR-150-3p, hsa-miR-3165, hsa-miR-128-3p,
hsa-miR-548ar-3p, hsa-miR-7851-3p, hsa-miR-7110-3p, hsa-miR-4524a-5p, hsa-miR-4733-3p, hsa-miR-6816-5p, hsa-miR-3689c, hsa-miR-944, hsa-miR-6753-5p, hsa-miR-523-5p, hsa-miR-6715b-5p, hsa-miR-340-3p, hsa-miR-497-3p, hsa-miR-497-5p, hsa-miR-651-3p, hsa-miR-6837-5p, hsa-miR-4755-3p, hsa-miR-485-5p, hsa-miR-548ae-5p, hsa-miR-3136-3p, hsa-miR-6797-5p, hsa-miR-548ap-3p, hsa-miR-4756-5p, hsa-miR-326, hsa-miR-6770-5p,
hsa-miR-512-3p, hsa-miR-455-3p, hsa-miR-143-5p, hsa-miR-4537, hsa-miR-548a-5p, hsa-miR-4481, hsa-miR-324-5p, hsa-miR-1297, hsa-miR-4763-3p, hsa-miR-4672, hsa-miR-499b-3p, hsa-miR-548ah-5p, hsa-miR-99a-5p, hsa-miR-4676-5p, hsa-miR-6721-5p, hsa-miR-548av-3p, hsa-miR-1245a, hsa-miR-4472, hsa-miR-7150, hsa-miR-6499-3p, hsa-miR-6860, hsa-miR-520c-3p, hsa-miR-625-5p, hsa-miR-4455, hsa-miR-1251-3p,
hsa-miR-5692b, hsa-miR-4731-5p, hsa-miR-548y, hsa-miR-4747-5p, hsa-miR-6129, hsa-miR-4795-5p, hsa-miR-548k, hsa-miR-8070, hsa-miR-4644, hsa-miR-5787, hsa-miR-548ap-5p, hsa-miR-206, hsa-miR-3191-3p, hsa-miR-4753-3p, hsa-miR-4434, hsa-miR-7155-3p, hsa-miR-638, hsa-miR-28-5p, hsa-miR-3934-5p, hsa-miR-7155-5p, hsa-miR-5571-5p, hsa-miR-6835-5p, hsa-miR-409-3p, hsa-miR-603, hsa-miR-1229-3p,
hsa-miR-3907, hsa-miR-8089, hsa-miR-4495, hsa-miR-4510, hsa-miR-3175, hsa-miR-7156-5p, hsa-miR-4273, hsa-miR-7157-5p, hsa-miR-4685-5p, hsa-miR-26a-1-3p, hsa-miR-7977, hsa-miR-335-5p, hsa-miR-182-5p, hsa-miR-486-3p, hsa-miR-761, hsa-miR-548n, hsa-miR-6817-3p, hsa-miR-646, hsa-miR-199a-3p, hsa-miR-30e-3p, hsa-miR-548ac, hsa-miR-15a-5p, hsa-miR-4638-3p, hsa-miR-19b-3p, hsa-miR-4764-5p,
hsa-miR-548f-3p, hsa-miR-519a-5p, hsa-miR-6862-5p, hsa-miR-6507-3p, hsa-miR-27b-3p, hsa-miR-5581-5p, hsa-miR-4437, hsa-miR-548ak, hsa-miR-548aq-5p, hsa-miR-548aj-3p, hsa-miR-4803, hsa-miR-4700-5p, hsa-miR-6848-5p, hsa-miR-548an, hsa-miR-3939, hsa-miR-6790-3p, hsa-miR-22-3p, hsa-miR-4635, hsa-miR-30a-3p, hsa-miR-3529-3p, hsa-miR-4317, hsa-miR-376a-5p, hsa-miR-6083, hsa-miR-5589-5p, hsa-miR-150-5p,
hsa-miR-331-3p, hsa-miR-526a-5p, hsa-miR-6724-5p, hsa-miR-422a, hsa-miR-612, hsa-miR-4295, hsa-miR-17-3p, hsa-miR-6734-5p, hsa-miR-6758-3p, hsa-miR-19a-3p, hsa-miR-25-3p, hsa-miR-1207-5p, hsa-miR-423-5p, hsa-miR-6840-3p, hsa-miR-4297, hsa-miR-302c-3p, hsa-miR-1233-5p, hsa-miR-548c-3p, hsa-miR-20b-3p, hsa-miR-578, hsa-miR-3609, hsa-miR-134-3p, hsa-miR-6504-3p, hsa-miR-6807-5p, hsa-miR-637,
hsa-miR-6825-5p, hsa-miR-4493, hsa-miR-3144-5p, hsa-miR-6760-3p, hsa-miR-29a-3p, hsa-miR-548ay-5p, hsa-miR-548at-5p, hsa-miR-762, hsa-miR-655-3p, hsa-miR-3132, hsa-miR-6877-3p, hsa-miR-4801, hsa-miR-3677-5p, hsa-miR-215-5p, hsa-miR-6503-3p, hsa-miR-152-3p, hsa-miR-5007-3p, hsa-miR-4501, hsa-miR-5591-3p, hsa-miR-432-3p, hsa-miR-130a-3p, hsa-miR-8065, hsa-miR-1247-3p, hsa-miR-548ar-5p, hsa-miR-6792-5p,
hsa-miR-200b-3p, hsa-miR-140-3p, hsa-miR-424-5p, hsa-miR-6764-3p, hsa-miR-520f-3p, hsa-miR-451a, hsa-miR-4662a-3p, hsa-miR-499a-3p, hsa-miR-532-3p, hsa-miR-6752-5p, hsa-miR-3148, hsa-miR-1537-3p, hsa-miR-4723-5p, hsa-miR-5003-5p, hsa-miR-377-3p, hsa-miR-30a-5p, hsa-miR-505-5p, hsa-miR-4760-5p, hsa-miR-625-3p, hsa-miR-4504, hsa-miR-8061, hsa-miR-6864-5p, hsa-miR-1260b, hsa-miR-342-5p, hsa-miR-3606-3p,
hsa-miR-346, hsa-miR-4640-3p, hsa-miR-4271, hsa-miR-4720-3p, hsa-miR-4483, hsa-miR-378e, hsa-miR-4257, hsa-miR-548bb-3p, hsa-miR-548aa, hsa-miR-675-5p, hsa-miR-142-3p, hsa-miR-5001-5p, hsa-miR-4687-3p, hsa-miR-6134, hsa-miR-6858-3p, hsa-miR-6832-3p, hsa-miR-6772-5p, hsa-miR-100-3p, hsa-miR-8071, hsa-miR-20b-5p, hsa-miR-127-5p, hsa-miR-636, hsa-miR-101-3p, hsa-miR-5008-3p, hsa-miR-181a-5p,
hsa-miR-6809-3p, hsa-miR-200c-3p, hsa-miR-548x-3p, hsa-miR-30d-3p, hsa-miR-374a-5p, hsa-miR-126-5p, hsa-miR-548bb-5p, hsa-miR-93-3p, hsa-miR-3160-3p, hsa-miR-4276, hsa-miR-153-3p, hsa-miR-4284, hsa-miR-125a-5p, hsa-miR-222-5p, hsa-miR-5006-5p, hsa-miR-616-3p, hsa-miR-382-3p, hsa-miR-6882-3p, hsa-miR-6866-3p, hsa-miR-4446-3p, hsa-miR-365b-3p, hsa-miR-2110, hsa-miR-126-3p, hsa-miR-548l, hsa-miR-4492,
hsa-miR-490-3p, hsa-miR-24-3p, hsa-miR-4307, hsa-miR-378h, hsa-miR-520d-3p, hsa-miR-27a-5p, hsa-miR-6798-5p, hsa-miR-6824-3p, hsa-miR-559, hsa-miR-4795-3p, hsa-miR-4682, hsa-miR-518f-5p, hsa-miR-378g, hsa-miR-30b-5p, hsa-miR-378f, hsa-miR-6827-3p, hsa-miR-125b-5p, hsa-miR-6846-5p, hsa-miR-3941, hsa-miR-548ah-3p, hsa-miR-7114-5p, hsa-miR-6731-5p, hsa-miR-548i, hsa-miR-140-5p, hsa-miR-376a-3p,
hsa-miR-5692c, hsa-miR-208b-5p, hsa-miR-495-3p, hsa-miR-1228-3p, hsa-miR-6734-3p, hsa-miR-548g-3p, hsa-miR-558, hsa-miR-4282, hsa-miR-185-5p, hsa-miR-1908-3p, hsa-miR-654-3p, hsa-miR-4485-5p, hsa-miR-548aq-3p, hsa-miR-4285, hsa-miR-363-5p, hsa-miR-3185, hsa-miR-6833-3p, hsa-miR-548as-5p, hsa-miR-6738-5p, hsa-miR-222-3p, hsa-miR-1260a, hsa-miR-96-5p, hsa-let-7b-5p, hsa-miR-3689d, hsa-miR-18a-5p,
hsa-miR-302a-3p, hsa-miR-4487, hsa-miR-1285-3p, hsa-miR-6776-3p, hsa-miR-4713-5p, hsa-miR-6808-5p, hsa-miR-4633-5p, hsa-miR-6888-5p, hsa-miR-3714, hsa-miR-668-3p, hsa-miR-3662, hsa-miR-302d-3p, hsa-miR-8085, hsa-miR-1296-3p, hsa-miR-6732-5p, hsa-miR-1321, hsa-miR-197-5p, hsa-miR-6849-3p, hsa-miR-6760-5p, hsa-miR-7845-5p, hsa-miR-383-5p, hsa-miR-4731-3p, hsa-miR-619-3p, hsa-miR-6887-3p, hsa-miR-106a-5p,
hsa-miR-548j-3p, hsa-miR-4669, hsa-miR-4306, hsa-miR-5698, hsa-miR-376b-3p, hsa-miR-6829-3p, hsa-miR-338-3p, hsa-miR-5691, hsa-miR-4531, hsa-miR-7113-5p, hsa-miR-6778-3p, hsa-miR-190a-3p, hsa-miR-513b-3p, hsa-miR-214-5p, hsa-miR-4749-3p, hsa-miR-569, hsa-miR-4782-5p, hsa-miR-8084, hsa-miR-103a-2-5p, hsa-miR-4681, hsa-miR-26b-5p, hsa-miR-8485, hsa-miR-548ay-3p, hsa-miR-6780b-5p, hsa-miR-3140-3p,
hsa-miR-302b-3p, hsa-miR-192-5p, hsa-miR-3194-3p, hsa-miR-208a-5p, hsa-miR-6749-3p, hsa-miR-548ad-5p, hsa-miR-6769a-5p, hsa-miR-1324, hsa-miR-609, hsa-miR-3944-5p, hsa-miR-6883-5p, hsa-miR-548d-3p, hsa-miR-143-3p, hsa-miR-378c, hsa-miR-15b-5p, hsa-miR-10b-5p, hsa-miR-3978, hsa-miR-548e-5p, hsa-miR-30e-5p, hsa-miR-330-3p, hsa-miR-873-5p, hsa-miR-4736, hsa-miR-10a-3p, hsa-miR-561-5p
